Organism: Homo sapiens
Source: miEAA, NPInter mature

microRNAs (4):
- hsa-miR-296-3p
- hsa-miR-324-3p
- hsa-miR-4292
- hsa-miR-765

microRNA set: BAI2
